# Hydrocele testis

Organism: Homo sapiens
Source: Human Phenotype Ontology gene annotations

Accumulation of clear fluid in the between the layers of membrane (tunica vaginalis) surrounding the testis.

Genes with this phenotype in their diseases (35):
- MOGS (mannosyl-oligosaccharide glucosidase): MOGS-CDG (ORPHA:79330, occasional)
- VEGFC (vascular endothelial growth factor C): lymphatic malformation 4 (OMIM:615907, 1/3)
- EZH2 (enhancer of zeste 2 polycomb repressive complex 2 subunit): Weaver syndrome (OMIM:277590)
- EP300 (EP300 lysine acetyltransferase): Rubinstein-Taybi syndrome due to EP300 haploinsufficiency (ORPHA:353284, occasional)
- PEX11B (peroxisomal biogenesis factor 11 beta): peroxisome biogenesis disorder 14B (OMIM:614920)
- SETD1A (SET domain containing 1A, histone lysine methyltransferase): epilepsy, early-onset, with or without developmental delay (OMIM:618832, 1/2)
- ATAD3A (ATPase family AAA domain containing 3A): pontocerebellar hypoplasia, hypotonia, and respiratory insufficiency syndrome, neonatal lethal (OMIM:618810)
- SOX18 (SRY-box transcription factor 18): hypotrichosis-lymphedema-telangiectasia-renal defect syndrome (OMIM:137940, 2/2); Hypotrichosis-lymphedema-telangiectasia-renal defect syndrome (ORPHA:69735, frequent); hypotrichosis-lymphedema-telangiectasia syndrome (OMIM:607823, 2/2)
- FOCAD (focadhesin): liver disease, severe congenital (OMIM:619991, 2/14)
- FLT4 (fms related receptor tyrosine kinase 4): lymphatic malformation 1 (OMIM:153100, 13/35); Milroy disease (ORPHA:79452, frequent)
- APC2 (APC regulator of Wnt signaling pathway 2): Sotos syndrome (ORPHA:821, very rare)
- SLC25A10 (solute carrier family 25 member 10): mitochondrial DNA depletion syndrome 19 (OMIM:618972, 1/1)
- TBX1 (T-box transcription factor 1): DiGeorge syndrome (OMIM:188400, 5/36)
- ADAMTS15 (ADAM metallopeptidase with thrombospondin type 1 motif 15): arthrogryposis, distal, type 12 (OMIM:620545, 1/4)
- ZEB2 (zinc finger E-box binding homeobox 2): Mowat-Wilson syndrome due to monosomy 2q22 (ORPHA:261537, very rare); Mowat-Wilson syndrome due to a ZEB2 point mutation (ORPHA:261552, very rare)
- THSD1 (thrombospondin type 1 domain containing 1): lymphatic malformation 13 (OMIM:620244, 3/5)
- CREBBP (CREB binding lysine acetyltransferase): Rubinstein-Taybi syndrome due to CREBBP mutations (ORPHA:353277, occasional)
- NAA10 (N-alpha-acetyltransferase 10, NatA catalytic subunit): Ogden syndrome (OMIM:300855, 1/8)
- KMT2D (lysine methyltransferase 2D): choanal atresia-athelia-hypothyroidism-delayed puberty-short stature syndrome (OMIM:620186, 1/9)
- ADAMTS3 (ADAM metallopeptidase with thrombospondin type 1 motif 3): hennekam lymphangiectasia-lymphedema syndrome 3 (OMIM:618154, 1/1)
- PIGN (phosphatidylinositol glycan anchor biosynthesis class N): Multiple congenital anomalies-hypotonia-seizures syndrome (ORPHA:280633, occasional); multiple congenital anomalies-hypotonia-seizures syndrome 1 (OMIM:614080)
- PIEZO1 (piezo type mechanosensitive ion channel component 1 (Er blood group)): lymphatic malformation 6 (OMIM:616843)
- SPECC1L (sperm antigen with calponin homology and coiled-coil domains 1 like): Teebi hypertelorism syndrome 1 (OMIM:145420, 1/2)
- ZMYM2 (zinc finger MYM-type containing 2): neurodevelopmental-craniofacial syndrome with variable renal and cardiac abnormalities (OMIM:619522, 1/8)
- FRYL (FRY like transcription coactivator): Pan-Chung-Bellen syndrome (OMIM:621049, 1/1)
- PIGL (phosphatidylinositol glycan anchor biosynthesis class L): CHIME syndrome (OMIM:280000, 1/2)
- EDEM3 (ER degradation enhancing alpha-mannosidase like protein 3): congenital disorder of glycosylation, type 2v (OMIM:619493, 1/4)
- ANGPT2 (angiopoietin 2): lymphatic malformation 10 (OMIM:619369, 4/5)
- DPH2 (diphthamide biosynthesis 2): developmental delay with short stature, dysmorphic facial features, and sparse hair 2 (OMIM:620062, 1/3)
- NSD1 (nuclear receptor binding SET domain protein 1): Sotos syndrome (ORPHA:821, very rare)
- PTEN (phosphatase and tensin homolog): macrocephaly-autism syndrome (OMIM:605309, 1/3); Cowden syndrome 1 (OMIM:158350)
- MDFIC (MyoD family inhibitor domain containing): lymphatic malformation 12 (OMIM:620014, 3/5)
- CIROZ (ciliated left-right organizer protein containing ZP-N domains): visceral heterotaxy 14 (OMIM:621080, 1/1)
- MECOM (MDS1 and EVI1 complex locus): radioulnar synostosis with amegakaryocytic thrombocytopenia 2 (OMIM:616738, 1/1)
- PIK3CA (phosphatidylinositol-4,5-bisphosphate 3-kinase catalytic subunit alpha): Hemihyperplasia-multiple lipomatosis syndrome (ORPHA:276280, occasional); Segmental progressive overgrowth syndrome with fibroadipose hyperplasia (ORPHA:314662, occasional); Cowden syndrome 5 (OMIM:615108)

Further genes annotated to more specific terms (1):
LYN

Identifier: HP:0000034
Synonyms: Testicular hydrocele
Parent terms: is a Abnormal testis morphology
Child terms with annotated genes: Congenital hydrocele (1)
